Organism: Bos taurus
Source: Gene Ontology annotations
Aspect: biological process
Evidence codes: IEA electronic annotation

Genes annotated directly (1):
- KCNK3 (potassium two pore domain channel subfamily K member 3): involved in, IEA

GO term: detection of hypoxic conditions in blood by carotid body chemoreceptor signaling
The process in which information about a lack of oxygen are received and are converted to a molecular signal by chemoreceptors in the carotid bodies.
Identifier: GO:0003029
Synonyms: detection of hypoxic conditions in blood by carotid body chemoreceptor signalling
Parent terms: is a detection of hypoxic conditions in blood by chemoreceptor signaling; part of regulation of systemic arterial blood pressure by carotid body chemoreceptor signaling
